caudal body truncation
Mus musculus (genes given as human orthologs), Harmonizome dataset MPO Gene-Phenotype Associations

caudal part of body truncated; typically with the rostral portion of the body relatively normal (Mammalian Phenotype Ontology, MP_0004073)

Link: http://www.informatics.jax.org/searches/Phat.cgi?id=MP:0004073
Set type: phenotype
Association: gene-phenotype associations from phenotyping studies of knockout mice
Measurement: association by various assays depending on phenotype

Genes (42):
- SP8 (Sp8 transcription factor)
- DNM1L (dynamin 1L)
- RDH10 (retinol dehydrogenase 10)
- RAD51D (RAD51 paralog D)
- SMAD1 (SMAD family member 1)
- WNT3A (Wnt family member 3A)
- KDM6A (lysine demethylase 6A)
- NCSTN (nicastrin)
- MIB1 (MIB E3 ubiquitin protein ligase 1)
- LFNG (LFNG O-fucosylpeptide 3-beta-N-acetylglucosaminyltransferase)
- DACT1 (dishevelled binding antagonist of beta catenin 1)
- KIF3A (kinesin family member 3A)
- GDF11 (growth differentiation factor 11)
- POGLUT1 (protein O-glucosyltransferase 1)
- MED12 (mediator complex subunit 12)
- NUMB (NUMB endocytic adaptor protein)
- CSK (C-terminal Src kinase)
- FOXB1 (forkhead box B1)
- TBXT (T-box transcription factor T)
- ALDH1A2 (aldehyde dehydrogenase 1 family member A2)
- ZIC3 (Zic family zinc finger 3)
- CNOT9 (CCR4-NOT transcription complex subunit 9)
- CYP26A1 (cytochrome P450 family 26 subfamily A member 1)
- ROR2 (ROR family WNT receptor 2)
- DLG3 (discs large MAGUK scaffold protein 3)
- AMN (amnion associated transmembrane protein)
- FGFR1 (fibroblast growth factor receptor 1)
- RIPPLY2 (ripply transcriptional repressor 2)
- MPI (mannose phosphate isomerase)
- DLL1 (delta like canonical Notch ligand 1)
- HIRA (histone cell cycle regulator)
- RNASEH2B (ribonuclease H2 subunit B)
- PSEN1 (presenilin 1)
- ITGA5 (integrin subunit alpha 5)
- PTPN11 (protein tyrosine phosphatase non-receptor type 11)
- CCDC160 (coiled-coil domain containing 160)
- PAXIP1 (PAX interacting protein 1)
- TMED2 (transmembrane p24 trafficking protein 2)
- NR6A1 (nuclear receptor subfamily 6 group A member 1)
- CDX2 (caudal type homeobox 2)
- TCF15 (transcription factor 15)
- DAD1 (defender against cell death 1)
